Organism: Rattus norvegicus
Source: Gene Ontology annotations
Aspect: biological process
Evidence codes: IEA electronic annotation; ISO sequence orthology

Genes annotated directly (5):
- Cyp51 (cytochrome P450, family 51): involved in, IEA; ISO
- Lrpap1 (LDL receptor related protein associated protein 1): involved in, IEA; ISO
- Myocd (myocardin): acts upstream of, ISO
- Pla2g3 (phospholipase A2, group III): acts upstream of or within, ISO
- Srf (serum response factor): acts upstream of, ISO

Genes annotated directly: involved in, ISO (5):
Tnf, Ifng, Hmgcr, Ifngr1, Srebf2

GO term: negative regulation of amyloid-beta clearance
Any process that stops, prevents or reduces the frequency, rate or extent of amyloid-beta clearance.
Identifier: GO:1900222
Synonyms: down regulation of beta-amyloid clearance; down-regulation of beta-amyloid clearance; downregulation of beta-amyloid clearance; negative regulation of beta-amyloid clearance
Parent terms: is a negative regulation of multicellular organismal process; is a regulation of amyloid-beta clearance
Regulates: negatively regulates amyloid-beta clearance
